UDP-glucose:glycoprotein glucosyltransferase activity (GO:0003980)
Mus musculus, miEAA, GO Annotations indirect mature

microRNAs (7):
- mmu-miR-466f-3p
- mmu-miR-34b-5p
- mmu-miR-467f
- mmu-miR-1249-3p
- mmu-miR-669c-3p
- mmu-miR-466q
- mmu-miR-1905
